DNA topoisomerase type II (double strand cut, ATP-hydrolyzing) activity
Macaca mulatta, Gene Ontology annotations

Catalysis of a DNA topological transformation by transiently cleaving a pair of complementary DNA strands to form a gate through which a second double-stranded DNA segment is passed, after which the severed strands in the first DNA segment are rejoined, driven by ATP hydrolysis. The enzyme changes the linking number in multiples of 2.

Identifier: GO:0003918
Synonyms: DNA topoisomerase type II activity
Parent terms: is a DNA topoisomerase activity; is a ATP-dependent activity, acting on DNA
Aspect: molecular function
Evidence codes: IBA biological aspect of ancestor; IEA electronic annotation

Genes annotated directly (3):
- SPO11 (SPO11 initiator of meiotic double strand breaks): enables, IEA
- TOP2A (DNA topoisomerase II alpha): enables, IEA; IBA
- TOP2B (DNA topoisomerase II beta): enables, IEA; IBA
